Relations of Homo sapiens GUCA2B in MSigDB transcription factor motif sets, through Pathway Commons

GUCA2B has its expression controlled by HNF1A; MYB; PAX4; SREBF1; TFCP2.